Regulation of cholesterol biosynthesis by SREBP (SREBF)
Homo sapiens, Harmonizome dataset Reactome Pathways

Link: http://www.reactome.org/PathwayBrowser/#/R-HSA-1655829
Set type: pathway
Association: protein-pathway associations from curated pathways
Measurement: association by literature curation

Genes (53):
ACACA ACACB CARM1 CHD9 CREBBP CYP51A1 DHCR7 ELOVL6 FASN FDFT1 FDPS GGPS1 GPAM HELZ2 HMGCR HMGCS1 IDI1 INSIG1 INSIG2 KPNB1 LSS MBTPS1 MBTPS2 MED1 MVD
MVK NCOA1 NCOA2 NCOA6 NFYA NFYB NFYC PMVK PPARA RAN RXRA SAR1B SC5D SCAP SEC23A SEC24A SEC24B SEC24C SEC24D SMARCD3 SP1 SQLE SREBF1 SREBF2 TBL1X
TBL1XR1 TGS1 TM7SF2
